intermediate filament polymerization or depolymerization
Mus musculus, Gene Ontology annotations

Assembly or disassembly of intermediate filaments by the addition or removal of component parts from a filament.

Identifier: GO:0045105
Parent terms: is a protein-containing complex organization; part of intermediate filament cytoskeleton organization
Child terms with annotated genes: intermediate filament polymerization (2)
Aspect: biological process
Evidence codes: IEA electronic annotation; ISO sequence orthology

Genes annotated directly (2):
- Nefm (neurofilament, medium polypeptide): involved in, ISO
- Nefl (neurofilament, light polypeptide): involved in, ISO; IEA

Further genes annotated to more specific terms (1):
Krt5
